Disease: X-Linked Dyskeratosis Congenita
Species: Homo sapiens
Database: DisGeNET, curated associations
UMLS: C1148551
Class: Disease or Syndrome

Associated genes (7):
- DKC1 (dyskerin pseudouridine synthase 1): score 0.80; CTD, GENOMICS_ENGLAND, UNIPROT; 16 papers
- TERT (telomerase reverse transcriptase): score 0.32; CTD; 3 papers
- TERC (telomerase RNA component): score 0.31; CTD; 1 papers
- CD59 (CD59 molecule (CD59 blood group)): score 0.30; GENOMICS_ENGLAND; 1 papers
- NPM1 (nucleophosmin 1): score 0.30; CTD; 1 papers
- TINF2 (TERF1 interacting nuclear factor 2): score 0.30; CTD; 1 papers
- GAR1 (GAR1 ribonucleoprotein): score 0.30; CTD; 1 papers
